Gene set: PMC2254474__F1
Species: Homo sapiens
Database: Harmonizome dataset PFOCR Pathway Figure Associations 2023
Description: P2Y receptor-mediated signalling cascades in C6 cells (Pathway Figure Optical Character Recognition, )
Study: PMC2254474
Link: https://pfocr.wikipathways.org/figures/PMC2254474__F1.html
Set type: pathway

Genes (7):
PI3, RHOA, JUN, BRAF, ADO, GRB2, GFAP
